Gene list: accumbens nucleus, core domain
Species: Mus musculus (genes given as human orthologs)
Database: Harmonizome dataset Allen Brain Atlas Adult Mouse Brain Tissue Gene Expression Profiles
Set type: tissue
Association: gene-tissue associations by differential expression of gene across tissues
Measurement: gene expression by in situ hybridization

High expression (688):
TTLL10, STARD5, POU3F4, CDK4, CCND2, COL6A1, TMTC4, BUB1B, ALCAM, RNASEL, TPX2, SCMH1, FIG4, GABRG3, GTF3C1, PENK, OR11A1, GPR6, GRM3, KAZN, SERPINA9, RGS2, RARB, SPATA13, TMEM131L,
TOMM70, PCNA, TRMT61A, LMNB1, CIMAP2, EZH2, CCDC187, PHKA1, CLVS1, KCNA4, PTPN5, CHMP1B, TBC1D8, STK26, RPS6KA4, RNPEP, CRYBG3, SOX8, IVNS1ABP, CHUK, PRKAR2B, NETO1, AKAP1, KPNA2, TMTC2,
KDM3A, H2AC4, GNAL, BBS10, CLIP4, SPOCK3, SLC35F4, PPP1R1B, MCM7, GPRIN3, MSL3, CEP63, FOXM1, KCNQ5, DGKB, LOC646862, GAL3ST2, OR4N5, CCNA2, CPNE5, THBS4, NT5DC1, SH2D5, RRM2, NRG2,
PDYN, BMP2K, ARX, SERPINE2, E2F5, CA11, GPC2, ANXA9, KLHL7, KCNJ2, CXADR, TACR1, ATP5MF-PTCD1, DRD2, GPANK1, ZSWIM6, TENT2, ARHGAP10, SRSF7, ADORA2A, FLRT3, POLD1, UNC79, RNF103, ALG10,
GRM7, OR5A1, TRAIP, MOB1A, METTL9, GNG7, ST8SIA3, MAN2B1, REM2, GUCY1B1, SEMA4B, NASP, CALN1, RBM28, SMARCA1, INTS14, NCAPG2, PPIG, CARHSP1, C8orf58, DCX, OSBPL8, GUCY1A1, PDE7B, RAB40B,
POLR3B, CHST15, PDGFC, MARK2, CENPE, SRM, SLC41A1, ADCY5, TRERF1, WDR17, ABLIM2, RGS9, ARL4D, FOXRED2, RASD2, CEMIP2, CXCR4, FBXO22, INPPL1, MCM3AP, SMPD3, KIF20A, WDCP, CLCF1, INCA1,
SMAD4, ADAM12, PUM1, CDCA2, SOX11, MAK, CACNA2D3, DRD1, MCCC2, MB, LZTS3, ZFYVE21, CEP192, PPTC7, TRIP6, BCL11B, CACNA1E, PDE6B, SPTBN4, LCA5, TOP2A, DZIP1L, CEP89, RBPJL, PLEKHA5,
H2AC25, FAR1, PPP1R2, TAS2R10, NPAS2, TMEM40, SOX4, RGS20, SLC22A1, PDE10A, ALDH1B1, RFC2, SLC30A5, CKAP2, IRF4, CCDC169-SOHLH2, CA12, DCHS1, STRN, TMOD1, CNTNAP2, TXNDC16, SERTAD4, PHACTR1, MCM2,
FOXO1, GPBP1L1, CDHR3, C5AR2, IMP4, ELAPOR1, RPS6KA5, MKI67, KCNIP2, GCNT2, PRC1, SYNDIG1L, SNCA, GPR88, PRIM1, GPRASP3, DLX2, DGUOK, MSRB3, ACTN1, MCHR1, CRISP2, MED11, TSC2, ANKRD45,
USP12, PPP2R2A, NR2E1, RAP2B, PARD3, DCAF13, LILRB4, CLEC5A, SPATA2L, LPL, HMBS, RIC8B, CHRM4, ZC3H12D, TESC, TEDC1, TPST1, CTSG, ART1, FHIP2B, ZBTB20, H2AZ2, NR2C1, ATAD2, SH3RF2,
GPR19, AGER, PCDHGA10, ARHGEF7, UGGT2, GLT6D1, TRANK1, DGAT2, KCNA5, ZFP64, DRD3, LRP4, PHC1, NUP93, LENG9, ISLR2, ZNF385B, CRYBB3, CYRIA, HNRNPC, JAKMIP2, FIGLA, EFHC2, RNF133, RAD18,
PCDHGA9, EIF4A1, GSG1L, ZNF839, MAP6D1, TAC1, TEX46, MAN1A1, C11orf96, NGEF, TCERG1L, ADISSP, STYXL2, TCP1, ARHGEF39, CRYZL1, EGFR, PPP1R3B, MAPK1, RPS19BP1, RINL, PPP1R9A, HFM1, PPP1R7, SLC12A9,
PRKCH, OC90, SPEG, CBR3, TTC8, MYT1L, LSM10, IFT74, ZNF799, SNUPN, TMED1, DACT1, ANKAR, HMGN1, CDK17, FPGS, SHKBP1, ABCC12, IL1RAPL2, CSNK1G1, IPPK, WDR4, ZNF76, GPR156, TSTD2,
TIAM2, SPDEF, EED, SAMD12, PTGS1, C3orf70, NFATC3, TCF3, GNB4, ZNRF1, MEIS2, PPP3CA, H2BC17, ZNF606, KCNK2, SPATA16, SLA, UPB1, CNTN5, MED16, OR13C8, SLC4A3, LINGO3, CHMP3, SPRY2,
RUBCN, WNT2, SLC43A3, TRIM59, TNIP3, GADL1, FAM114A2, ELMOD1, OR10A2, CXCL12, FAM110B, JAK2, OXTR, SP8, SYT5, KRT15, ADSS2, SLC39A2, KIF17, ZBTB39, DCLRE1C, HNRNPH3, SF3B1, JCAD, RASGRP2,
CMC1, YPEL2, MMP7, DAPP1, MN1, SLC26A3, NSD2, CENPB, TMEM88, CHRNA2, MEF2D, PTPN21, HIRIP3, TDRP, ASIC4, DOCK4, ITGA5, GADD45G, ATP2B1, SLC35D3, CD4, PSIP1, SPTBN1, EPHX2, ABCD1,
HNRNPH1, NPHP1, RMDN1, ZNF595, PCDHA9, NEDD9, MYNN, DOCK2, HEXB, KHDRBS1, PDPK1, TRIM6, TTYH1, ACTL6A, CTC1, PTGES, PIGB, ZNF711, RRAGD, SNX25, ZNF287, CEBPD, SEPHS1, OPRK1, FKBP1A,
ERLIN1, TMOD3, TROAP, HPCA, GABRR1, TOX4, CAP1, FAM171A1, OR8I2, TRHR, ITGB1BP1, CCDC12, SBF2, SPN, TNFRSF14, MFGE8, ACTR5, ZNF280C, TMEM238, HNRNPAB, SPRED3, RIPOR2, LRR1, GPR83, CDC42EP3,
CYB5A, DRAXIN, STRA6, SH2D4A, ARPC1A, KCNK6, TRIM40, MDGA2, CIRSR, BCR, SGCZ, CHTF8, INF2, SIM2, SLK, ZFP90, LRP5, ARPP21, CHST4, TWF1, OR1Q1, CAPS2, GLCE, SCN4B, ZC3H11A,
MBIP, TNFRSF19, LETM2, CCL5, ACBD4, CAMK2B, GPATCH11, CYB561D1, P4HA1, SRD5A2, SACK1B, ATXN1, DPM1, ROBO1, DOCK10, CPSF4L, CDKL3, HYAL2, SUN2, PCDHA4, U2SURP, NUP205, GMPR, LOC101929469, ABT1,
S100PBP, SLMAP, ARGLU1, SH3GL3, PIWIL2, RHOT2, CFAP90, CCDC6, PPP1R26, PPIC, DCLK2, PLIN1, NTPCR, PITPNM2, CXXC1, CIMAP1C, HRH3, ALOX15, STRIP2, MBNL2, PTTG1IP, NUP160, PLK2, COQ10B, CPSF3,
BTRC, GPR20, TMPO, CDK18, NIN, SEMA5B, OCEL1, RAB3IP, GRID1, DPY19L3, PROM1, OR4C45, PCDHA5, PPP1CB, UHRF1, WFDC9, RAD17, CDK13, DHX32, ERICH1, TTC23L, TOMM20, SRRT, CD1D, NXPH2,
LRP6, LHFPL4, GPR155, SHISA9, DLGAP2, SNTG2, GNGT1, TENM4, SHB, FOSB, FCHO1, UPF1, RUNX1T1, FZD5, SOWAHA, KLHL2, DLX6, SNW1, KIF4A, PCDHGA11, C11orf52, DGKH, ZSWIM4, GTF2H3, CNTNAP3,
UBALD1, EFCC1, NR0B1, SREK1, CDH8, MYH13, RBM15, GSTM3, AFG1L, KCNT1, ARHGEF9, PLAUR, ADAMTS18, LOXL4, CHMP2A, CHKA, PCCA, RXFP2, SMARCAD1, CRYM, INTS10, PLPPR5, ST6GAL2, IST1, CHST10,
BSND, PLCL2, GP1BB, WFS1, ARHGAP23, RNF38, HEATR3, NSG2, GALNT13, MELK, HNRNPL, PMS2, MMP14, USF2, PTPRN, ZBTB43, MED13, SNX18, HAT1, LACTB, UBP1, ASH1L, SFXN1, KDM5B, KAT6A,
UTRN, CELF2, EBNA1BP2, MSX2, TAFA3, ERC2, IFFO2, SMC4, HOXC8, HTR1B, RCVRN, CHMP6, ISYNA1, CD79B, PCMTD2, PDE4B, PPP1CA, SLPI, CHN1, LAMC1, SMC2, DDX5, QRICH1, SAA2-SAA4, KPNA7,
AEBP2, IFT140, BST1, OR8H1, CRELD1, MACROD2, ZMYND11, PTP4A2, DCUN1D3, GPBAR1, ADGRB3, RFTN1, RASGEF1B, B3GNT2, DTWD2, FOSL2, SLC25A16, USP28, CDIN1, PCGF3, METTL2A, ACAD10, FOXG1, FTMT, ZNF560,
SLC24A4, PLS1, CRABP1, MAP2K1, RRAGA, IRF8, FNDC11, CEBPA, ZNRF2, CA13, TOP2B, GAN, MARCHF10

Low expression (513):
LSMEM1 SLURP1 OOSP2 SLC60A2 ACSS3 CSAD FCER1A ZNF175 LYRM1 SRPRA HFE UGT2B7 MANBA SOAT2 INTS8 PRR5 MPL CASP8 MINPP1 NUDT5 EFHD2 ODF2 NME8 MBLAC2 MAPKAPK2
ATP13A2 NLRP2 VAMP1 KCNE2 VPS26C ADCYAP1 COMMD5 C1R UGT2B28 SACK1H BLM CBR1 RHBDF2 IQCK SLC43A1 PDZK1 BMP5 OVCH2 CFAP276 FUNDC1 RNF130 SLC35G1 MYL2 LIM2 SERPING1
HMCN1 NDST2 MPI GZMK CNDP1 EDA2R TNFSF13B EML4 ZIC3 DCAF4 PIP4P1 FSCN3 BMP15 HDAC1 ARTN BEND6 SYP FRMPD1 YARS1 TRAF2 PLAC1 NDRG3 SYT13 NLRP5 SLC38A12
SH2B2 SLC6A14 RAB43 TMEM97 NSDHL HLCS FGB STXBP1 GALE GNAZ TMED6 PNPLA2 LASP1 EPHB4 ATL3 NSUN4 BNIP3 CEP70 ARL5A CD34 SEC11C OIP5 NCOA4 G6PC1 ZNHIT6
FOXO4 TTLL7 RUSC2 CAVIN2 AARD IFI16 G6PC2 ERCC6L HECW1 MLXIPL HEMK1 SLC25A20 PAK1 NAA20 SLC25A36 MAST1 INA CITED1 SRP54 DNAJA1 CHCHD5 TAS2R40 MBOAT1 ADGRV1 KRT27
EDEM2 ABCB4 MEIOC SDSL MAP7D3 SPIC PNPLA3 PLAAT3 RBBP4 HECTD2 ZNF473 CLK3 MEDAG CADPS TRIM31 NPBWR1 CCR8 BCL7B GRSF1 TERB2 COL5A3 ASCC3 PDIA3 ENSA TCAF2
MEOX1 RORA APLNR CCKAR GGACT STARD8 GSC2 FNDC4 DNAJC1 TSEN15 AMPH NFKBIB LOC102723903 MRPL47 LRRC61 CARD9 KLC2 MRPS34 SPARCL1 DUS1L LIG3 HNRNPA2B1 LIFR ZCCHC2 KLHDC2
SNRNP25 NIF3L1 SLAMF9 GON4L FLT3 TMEM184C SLAMF6 USP36 SLC41A3 MAPK13 PLCXD2 SPTA1 FBLN1 STOML3 CCDC136 OTOG GDAP1L1 FTH1 LSR ABHD5 NAPEPLD CLYBL TSTD1 RXRB CFAP206
KANK2 YIF1A BCDIN3D PTGIS DCTPP1 RAB10 MET PCBD1 FBXL15 ZFAND4 RALGAPA1 CD36 DMRTB1 GDPGP1 RAB17 NAT2 STMN2 SCFD2 STAP2 PPARG MARVELD3 CCL19 RNF115 TOMM40L LPAR3
MIF DQX1 ARAP1 TXN PHYH HTRA2 FLNB MRPL35 MATN3 PROCR SLC5A1 RASEF EMB SCGB1A1 TERB1 TMEM25 CAMK2G MTF1 MOB2 GAS6 ARL8A SCEL SPMAP2L AWAT2 PI4K2B
CNOT4 LARP1 NAXE EIF2S3 CCDC8 TTN RSRC1 COX6B1 CFAP52 G6PC3 TMEM145 PNPLA7 AARS1 MAST2 SIGLEC9 MRPS2 PGAP6 ALG1 GIMAP6 PAPPA2 CIAO1 HES2 LYNX1 TRIML1 CARMIL2
SCUBE2 ACKR4 EIF4G3 PALM2AKAP2 CRYGS CCDC68 KRT32 UBA3 PUS10 GPR108 RNF185 GJB6 FBN2 ZSWIM8 DISP2 DOCK9 DFFA UCHL5 NFKBIE SLC23A2 ERBB2 SLC4A2 LRRCC1 TBC1D1 SPAM1
IRF9 AP1G2 LRRC8B PPP2R5E BATF3 NAT9 LNPEP USP8 MARCHF3 CCDC92 PTDSS1 H2AJ APBA1 CLINT1 FAM76B SNF8 MRPL17 GPC6 DPH6 RPH3A FAAH RAB38 MARCHF2 FH ZCWPW1
SLC27A3 C2orf76 LCAT MMAA EHD3 VDAC3 CANT1 SLC27A2 PKD2L1 ACADVL PABPC4L PRDM9 SLC9A3 IL9R WRAP53 GSTM4 COA4 ANKRD2 OTC IER3IP1 LEPROTL1 TAS2R42 CD83 CCDC182 TTBK1
UBE2E1 TRAPPC3 ZBTB4 IKBKB PRMT7 GDF9 ARID5B SNAP91 PLCB3 CSNK1G3 NPR1 SNPH ALS2 TIMM10B ZNF665 AOAH ZNF608 LRRN4CL FMN1 SLC5A9 PMM1 RNASE6 FBN1 FDXR SHOX2
ADH1C COX4I1 BRAT1 SUPT3H TXLNG ZNF764 PANX3 MAGEE2 MASTL TCP11L1 EDEM3 PLG FAU KLHL42 YIF1B ACAP1 CPTP ARHGAP30 MGAT2 CSNK2B PCDHA2 ZDHHC5 BORCS5 STRIP1 NOP53
TMEM229A FAIM2 AGAP3 NKPD1 HOXB2 TSC22D4 PDHA1 GIMAP1-GIMAP5 NEMP1 ZFP37 KERA GPRIN2 NAP1L3 INPP5E CISD3 PSMD4 PKLR CCDC191 PPM1L BSG PGAP4 CTLA4 PDGFA ADSS1 VARS2
FOXI1 MIGA1 SUOX EMILIN2 ANGEL1 FGF19 MID1 PSMB3 GRAP2 OAZ3 ARL11 POGLUT1 SINHCAF PDHX ACSM4 WASHC4 MRPL32 DOK4 TRIM3 LAX1 DENND1C MROH1 HLX MRPS35 NUAK2
TPD52L2 DDX56 HERPUD1 ANKRD13D NAGPA PTPRCAP TMEM150C C1QTNF9B TMIGD1 SLC4A8 TMEM208 STOML2 EARS2 TAF13 SERPINA3 ABHD3 CYP2S1 GLDN FGF5 LRG1 SLCO4A1 DCST1 GLRX3 RBM47 FREM2
PHAF1 LMAN2 AP3M1 CYTH4 PIR PAQR7 COG5 KRT222 FRG1 FIMP1 MSANTD1 BIRC7 SLC27A4 ANKRD16 LAPTM4A IL6R RAB1A RUFY1 PFDN2 CASKIN1 PNPLA6 LIMK2 OXLD1 POLL MYB
ATP9B IZUMO3 CFAP74 FAM168B NUDT9 FAT1 LRIG2 USP33 DEXI TOM1L2 STK35 ABCA5 PYCR3
